# regulation of mitotic spindle assembly (GO:1901673)

Organism: Drosophila melanogaster
Source: FlyEnrichr library GO Biological Process GeneRIF
Set type: genes linked to the term through PubMed papers that mention both

Genes (11):
- rod (rough deal)
- wac (wee Augmin)
- asl (asterless)
- ana1 (anastral spindle 1)
- mud (mushroom body defect)
- 192347
- Cep135 (Centrosomal protein 135kDa)
- polo (polo)
- ens (ensconsin)
- asp (abnormal spindle)
- Mps1 (Monopolar spindle 1)
